Organism: Homo sapiens
Source: Enrichr library DisGeNET
Set type: genes associated with a disease
Resource: https://www.disgenet.org

Genes (9):
LGALS3, ALOX5, CISH, ICAM1, LTB, LGALS1, GAL, CXCL8, HLA-DRB1

Gene list: Intrauterine infection
